GO term: spindle pole body duplication
Species: Saccharomyces cerevisiae S288C
Database: Gene Ontology annotations
Description: Construction of a new spindle pole body.
Identifier: GO:0030474
Synonyms: spindle pole body assembly; spindle pole body biogenesis; spindle pole body biosynthesis; spindle pole body duplication associated with nuclear envelope; spindle pole body duplication in cytoplasm; spindle pole body formation
Parent terms: is a cellular component assembly; is a spindle pole body organization
Child terms with annotated genes: mitotic spindle pole body duplication (1)
Aspect: biological process
Evidence codes: IBA biological aspect of ancestor; IEA electronic annotation; IGI genetic interaction; IMP mutant phenotype; IPI physical interaction

Genes annotated directly (16):
- BBP1 (Bbp1p): involved in, IGI with MPS2 PMID:10654940; IMP PMID:10654940
- CDC31 (centrin): involved in, IMP PMID:9153752; IBA; IEA
- CDC37 (Hsp90 co-chaperone CDC37): involved in, IMP PMID:9060463
- DSK2 (ubiquitin domain-containing protein DSK2): involved in, IGI with KAR1 PMID:8070654
- KAR1 (Kar1p): involved in, IMP PMID:3030557
- MPS1 (serine/threonine/tyrosine protein kinase MPS1): involved in, IMP PMID:1869587; IEA
- MPS2 (Mps2p): involved in, IGI with BBP1 PMID:10654940; IMP PMID:10654940; IMP PMID:16923827; IMP PMID:1869587; 1 more
- MPS3 (Mps3p): involved in, IMP PMID:12486115; IMP PMID:16923827
- NBP1 (Nbp1p): involved in, IGI with SPC42 PMID:16436507; IGI with MPS1 PMID:16436507; IGI with MPS2 PMID:16436507; IGI with MPS3 PMID:16436507; 5 more
- NDC1 (Ndc1p): involved in, IMP PMID:15075274; IMP PMID:8349727
- POM152 (Pom152p): involved in, IGI with MPS2 PMID:20713690; IGI with MPS3 PMID:20713690
- POM34 (Pom34p): involved in, IGI with MPS2 PMID:19571182; IGI with NDC1 PMID:19571182; IGI with MPS2 PMID:20713690; IGI with MPS3 PMID:20713690; 1 more
- SFI1 (Sfi1p): involved in, IMP PMID:14504268
- SPC29 (Spc29p): involved in, IEA
- SPC42 (Spc42p): involved in, IMP PMID:9153752
- SPO1 (putative carboxylic ester hydrolase): involved in, IMP (part of meiosis I) PMID:10855497

Complexes and other annotated entities (2):
- RSC chromatin remodelling complex, variant RSC2: acts upstream of or within, IMP PMID:29875260
- RSC chromatin remodelling complex, variant RSC1: acts upstream of or within, IMP PMID:29875260
